Gene list: platelets
Species: Homo sapiens
Database: Harmonizome dataset GeneRIF Biological Term Annotations
Set type: biological term
Association: gene-biological term associations from literature-supported statements describing functions of genes
Measurement: association by literature curation

Genes (420):
CRKL, PIK3CA, PIK3R1, MT-CO1, KCNJ3, ABCA1, YWHAE, PECAM1, PLD1, DMTN, C4A, CD34, VAMP8, CPB2, CHUK, RELN, SDC4, CXCL1, C4B, RGS7, THBS1, NFKBIA, MPL, KCNJ6, GNAI1,
UNC13D, F8, BSG, SLC16A4, UTS2R, SERPINE1, ADAM9, CFH, IFNAR1, CASP3, SLC6A12, IL17A, GNA12, SOD1, GPT, MIR150, PRKD1, TNFSF18, PDPN, VCAM1, MMP1, TACR1, ITGAM, MT-ND1, MYH9,
RAC1, STIM1, CCN1, CDC42, BAX, F11, GP1BB, IFNA1, APOH, GSK3A, PRKD2, SEMA4D, SELPLG, HBB, ILK, SLC6A4, GDF2, GATA1, BDNF, PANX1, VPS13A, ADRA2A, C1QA, GJA4, TNC,
LEP, KDR, GNAQ, HTR2A, F2R, FER, WASF3, FOXG1, KCNJ5, MAPK3, FERMT3, SLC8A3, MTOR, MSN, IL6, INPP5D, HFE, LASP1, YWHAQ, PTPN11, FCGR2A, CD40LG, DIAPH1, LAIR1, ITGB1,
BTK, TNFSF14, PDE5A, PIK3CG, GGT1, ITGB2, COL18A1, TSPO, XIAP, ADCY3, HCLS1, MYLK, TGFBR1, CD209, SLC2A3, CFP, CCL5, F12, RXRA, ASGR1, YWHAG, SNAP23, CTTN, TF, F11R,
PRTN3, CCN2, ERO1A, PROS1, CASP9, CHRNA7, EGR1, C3, F7, ESR2, ADA, DMD, CTSG, TRAF4, FGF2, RETN, TBXA2R, RGS10, SEMA7A, ITGA6, SLC6A6, ACLY, CALR, NISCH, TNF,
TRPC6, TFPI2, FLT1, PREX1, LEPR, EPHA4, STIM2, AKT2, INSR, LRP8, SNCA, VEGFA, FAS, ITGAV, PRKCD, WASF2, ABI1, PRL, CLEC1B, LYN, TLR9, GNAS, CSNK2B, COX10, ICAM4,
HSPD1, FGG, PDIA6, RHOG, VWF, TLR2, ACTA1, DCN, WAS, CSF3, PLCB2, OCRL, RARRES2, PRKG1, SYTL1, ABCC4, ANKRD26, LGALS8, LGALS1, CPN1, PPARG, SERPINB8, CXCL12, IL1B, CX3CR1,
JAM3, VAMP3, PRKAA1, TGFB1, IFNG, MT-ND5, APP, PPIA, RGS18, P2RY12, F10, PTX3, NCF1C, FHOD1, CD47, GRB2, PIK3C2B, ITGA2B, GP1BA, TUBB1, F13A1, ENPP1, MAOB, F2RL2, SLA2,
RAP1GAP2, ACTR3, CRP, FYN, FCGR1A, ORAI2, CNR1, CD40, F9, ITPR2, TGFBR2, KRT18, SERPINE2, STX1A, RAB27A, SERPINH1, C1QB, SELP, RBP4, PRNP, ADAMTS13, NFATC2, PTGIR, NFKB1, EFNB1,
ITGAL, PXN, HTRA2, GP5, RBM8A, MAPK14, ITGA2, DOK2, PLA2G2A, TAC1, RASGRP1, WASF1, ITGB3, CNR2, IGF1R, PTK2, CAPN1, VCL, FOXP3, F2RL3, P2RY1, TFPI, DOK3, YWHAH, FGA,
SYTL4, SULT2B1, MYL2, ATP2A2, PTPN6, JAK2, GP9, BAK1, CEL, SNAP25, PRKCA, STAT3, SLCO2B1, ACTR2, TLR4, PDE3A, PLCG2, LRRC32, RHOA, FLNB, SERPINC1, MMP2, CD36, TFR2, GP6,
CD151, GNA13, LILRB2, CXCR4, SLC8A1, IFNB1, CX3CL1, ITPR1, PRKCE, COL4A3, CASQ1, C1QBP, STX11, PSEN1, HTR2C, ADAM10, FPR1, MAPK1, SYK, SRC, ALOX12, DEFB1, SEPTIN11, EPHB1, PF4,
PEAR1, TRPC1, CXCL8, PTPN1, SLC1A1, RPS19, BACE1, ROCK1, PTGS2, CD9, F5, RAP1A, FMR1, RAP1B, PDE2A, ATP2A3, ASGR2, F2, SOD2, C1QC, AKT1, IL7, ARF6, PDIA2, MPIG6B,
GAS6, CIB1, FLNA, SEPTIN8, CYSLTR1, RAB8A, SHC1, PLVAP, CD70, RNF181, C9, YWHAB, NR0B2, RXRB, F3, PPBP, GPX4, PPP1R9B, FHIT, CCL2, MTHFR, OLR1, IL6R, HYAL2, SEPTIN4,
TACR3, ORAI1, ATP2B4, HMGB1, THBD, NCF2, CYSLTR2, PKDCC, CXCL16, HPSE, SGK1, PRKCZ, WNT3A, ADAM17, P2RX1, CFTR, PPARD, VASP, PLA2G4A, PDIA3, P2RY14, RAP2B, RUNX1, TREML1, DEFB4A,
MMRN1, DOK1, NOS3, NR1I2, SAA1, SMAD2, THPO, NPY, MMP9, PLD2, PRKCQ, MAPT, TXNDC15, MAPK8, CD55, PRKACA, KNG1, MYC, CLEC2B, FES
